laminin trimer
Macaca mulatta, Gene Ontology annotations

A large, extracellular glycoprotein complex composed of three different polypeptide chains, alpha, beta and gamma. Provides an integral part of the structural scaffolding of basement membranes.

Identifier: GO:0043256
Parent terms: is a extracellular protein-containing complex; part of laminin network
Child terms with annotated genes: laminin-111 trimer (1); laminin-211 trimer (3); laminin-121 trimer (2); laminin-221 trimer (2); laminin-332 trimer (3); laminin-311 trimer (3); laminin-321 trimer (2); laminin-411 trimer (3); laminin-421 trimer (2); laminin-511 trimer (2); laminin-521 trimer (1); laminin-213 trimer (3); laminin-3B32 trimer (3); laminin-423 trimer (2); laminin-523 trimer (1)
Aspect: cellular component
Evidence codes: IBA biological aspect of ancestor; IEA electronic annotation

Genes annotated directly (2):
- LAMB2 (laminin subunit beta 2): part of, IEA; IBA
- LAMA3 (laminin subunit alpha 3): part of, IEA

Genes annotated directly: part of, IBA (5):
- LAMB1 (laminin subunit beta 1)
- LAMB3 (laminin subunit beta 3)
- LAMB4 (laminin subunit beta 4)
- MEGF9 (multiple EGF like domains 9)
- NTN4 (netrin 4)

Further genes annotated to more specific terms (5):
- LAMA2 (laminin subunit alpha 2)
- LAMA4 (laminin subunit alpha 4)
- LAMC1 (laminin subunit gamma 1)
- LAMC2 (laminin subunit gamma 2)
- LAMC3 (laminin subunit gamma 3)
